# droplet

Organism: Homo sapiens
Source: Harmonizome dataset GeneRIF Biological Term Annotations
Set type: biological term
Association: gene-biological term associations from literature-supported statements describing functions of genes
Measurement: association by literature curation

Genes (33):
- APOA5 (apolipoprotein A5)
- ARF1 (ARF GTPase 1)
- ATG2A (autophagy related 2A)
- ATG2B (autophagy related 2B)
- AUP1 (AUP1 lipid droplet regulating VLDL assembly factor)
- BSCL2 (BSCL2 lipid droplet biogenesis associated, seipin)
- CAV1 (caveolin 1)
- CCK (cholecystokinin)
- CIDEA (cell death inducing DFFA like effector a)
- CIDEB (cell death inducing DFFA like effector b)
- CIDEC (cell death inducing DFFA like effector c)
- DHRS3 (dehydrogenase/reductase 3)
- DNM2 (dynamin 2)
- FAF2 (Fas associated factor family member 2)
- LACRT (lacritin)
- MAPK9 (mitogen-activated protein kinase 9)
- OPA1 (OPA1 mitochondrial dynamin like GTPase)
- OSBP2 (oxysterol binding protein 2)
- PLA2G10 (phospholipase A2 group X)
- PLIN2 (perilipin 2)
- PLIN5 (perilipin 5)
- PNPLA2 (patatin like domain 2, triacylglycerol lipase)
- PNPLA3 (patatin like domain 3, 1-acylglycerol-3-phosphate O-acyltransferase)
- PPARGC1A (PPARG coactivator 1 alpha)
- SMPD2 (sphingomyelin phosphodiesterase 2)
- SNCA (synuclein alpha)
- SPART (spartin)
- SREBF1 (sterol regulatory element binding transcription factor 1)
- TM6SF2 (transmembrane 6 superfamily member 2)
- TP53 (tumor protein p53)
- UBXN2A (UBX domain protein 2A)
- VCP (valosin containing protein)
- WWP1 (WW domain containing E3 ubiquitin protein ligase 1)
